Set: PMC3369932-pgen.1002751.s015.pdf-0-BMPR2 BMPR2
Species: Homo sapiens
Database: Enrichr library Rummagene kinases
Study: PMC3369932
Set type: gene sets mined from supplementary tables of open-access papers
Resource: https://rummagene.com/

Genes (12):
- UNKL (unk like zinc finger)
- OGA (O-GlcNAcase)
- ZFYVE16 (zinc finger FYVE-type containing 16)
- SOX4 (SRY-box transcription factor 4)
- CAPRIN2 (caprin family member 2)
- ABHD2 (abhydrolase domain containing 2, acylglycerol lipase)
- KLHL20 (kelch like family member 20)
- NPAS3 (neuronal PAS domain protein 3)
- RNF6 (ring finger protein 6)
- ACTB (actin beta)
- CALD1 (caldesmon 1)
- DCBLD2 (discoidin, CUB and LCCL domain containing 2)
